# positive regulation of mesodermal cell fate specification

Organism: Macaca mulatta
Source: Gene Ontology annotations
Aspect: biological process
Evidence codes: IEA electronic annotation

Any process that activates or increases the frequency, rate or extent of mesoderm cell fate specification.

Genes annotated directly (1):
- WNT3A (Wnt family member 3A): involved in, IEA

Identifier: GO:0048337
Synonyms: up regulation of mesodermal cell fate specification; up-regulation of mesodermal cell fate specification; upregulation of mesodermal cell fate specification
Parent terms: is a positive regulation of cell fate specification; is a regulation of mesodermal cell fate specification; is a positive regulation of mesodermal cell differentiation
Regulates: positively regulates mesodermal cell fate specification
